r6 part of rostral ventromedial reticular area
Mus musculus, Enrichr library Allen Brain Atlas

Set type: genes expressed above or below the brain average in a brain structure
Resource: http://www.brain-map.org/

Up-regulated or higher (301):
Abhd10, Actl7b, Actr5, Agr2, Aif1, Akap3, Aknad1, Aldh1a3, Alx1, Ankrd44, Ano2, Apoa1, Apob, Arhgap42, Arl13a, Arpc1b, Asb5, Asnsd1, Avpr1a, Awat1, Baiap2l1, Banf2, Bend3, Birc3, Bnipl,
Bpifb1, Bpifb4, Btnl9, C10ORF62, C16ORF62, C16ORF78, C19ORF18, C19ORF47, C1ORF68, C1ORF74, C9ORF64, C9ORF9, Casp8ap2, Cast, Cav1, Ccdc110, Ccdc125, Ccne2, Ccs, Cd93, Cda, Cdc50b, Cdkl1, Cenpq, Chrnb3,
CHST6, Cideb, Clpx, Cndp1, Cnga2, Cnn1, Ccr4, Cnot6, Cog8, Col6a6, Cpxm1, Crbn, Cryba4, Cyp7a1, Cyth2, Dcaf10, Dck, Ddb2, Dis3l, Dnaaf19, Dnase1, Dram2, Dsc2, Dus4l, Dusp2, Dytn,
Egf, Ehmt1, Eif4ebp3, Elf4, Eml6, Ephb4, Fam170b, Fan1, Fanca, Fbxl7, Fbxo17, Fmn1, Foxa3, Frg1, Frs3, Fshb, Galc, Galnt1, Galntl5, Gbx2, Ggct, Gphb5, Gpr139, Gpr45, Gpr82,
Gramd2b, Grap2, Grin3b, Gsx2, Gtse1, H3c8, Ppox, Hdac10, Herc6, Hmgb4, Hmx1, Hoxd10, Hpx, Hsd17b14, Hspa12b, Igf1, Il12rb1, Il1b, Il22ra1, Il4i1, Il6ra, Inhbc, Ints9, Irak1bp1, Irak3,
Irf7, Irgm1, Itpr3, Jak2, Jpt2, Katna1, Kcnh8, Kcnmb2, Kctd5, KIAA1324L, Klhl15, Klhl25, Kpna7, Krcc1, Krt6b, Lcorl, Letm2, Lmbr1l, LOC100505478, LOC730159, Lpxn, Lrp2, Mad2l1, Mast4, Mcam,
Mcm3, Mettl21a, Mgp, Micall2, Mitf, Mki67, Mknk2, Mmp3, Mospd3, Mrgpre, Msh2, Myf5, Myh7, Ndst2, Nhlh1, Nipal4, Nod2, Npbwr1, Npc1l1, Nr2e3, Nrap, Nrg4, Nxph2, Oasl2, Ocm,
Or10j5, Or1d2, Or1m1, Or4b1, Or52l1, Otop1, Pask, Patl2, Pcdha2, Pcdhb1, Pcdhga2, Pcnx3, Pde8a, Phf2, Phox2a, Pin4, Pkd1l1, Pknox1, Pla2g4a, Plac8, Plekhg4, Popdc2, Pot1a, Pou4f1, Ppp1r27,
Prodh2, Prpf3, Prpsap1, Prrg4, Psapl1, Pskh1, Psma8, Ptov1, Pycr2, Pygl, Rasgrp3, Rbm4b, Rbmx2, Rel, Relb, Rfx6, Rnf222, Rtl3, Rwdd4a, Ryk, S100a10, Saxo1, Scn7a, Sdr42e1, Selp,
Sema3b, Setbp1, Sfrp4, Sft2d2, Sgpp1, Shcbp1, Shq1, Slamf1, Slc12a3, Slc12a7, Slc16a12, Slc16a6, Slc17a2, Slc1a7, Slc25a47, Slc26a3, Slc35f2, Slc5a2, Slc9a5, Smpdl3b, Smurf1, Spint4, Spn, Spryd4, St8sia4,
Stab1, Stk36, Syce2, Sycp3, Tas2r138, TAS2R4, Tbc1d8b, Tbx15, Tex13b, Tex28, Tfb1m, Tfpi, Tjp3, Tlx2, Tmc1, Tmem125, Tmem17, Tmem171, Tmem54, Tnfrsf14, Tnfsf18, Tnni3k, Tph2, Traf3, Trat1,
Trpm6, Trpv1, Tshr, Ttbk1, Ucp3, Umodl1, Upk1b, Usp40, Usp42, VN1R4, Wdr72, Wnt3a, Wt1, Xpnpep2, Zbtb6, Zcwpw1, Zdhhc4, Zfp263, Zfp341, Zfp503, Zfx, ZNF189, ZNF208, ZNF471, Znrd2

Down-regulated or lower (300):
Abhd12, Aco2, Acta1, Agbl5, Agrp, Akap10, Alcam, Alpl, Ankrd45, Anpep, App, Areg, Arf1, Arhgap45, Armc5, Arrb2, Asb2, Atat1, Atn1, Atp6v0b, Atp6v1d, Banp, Bgn, Bhlhe23, Bop1,
Brwd1, Btf3l4, C11ORF68, C12ORF55, C16ORF91, C1qtnf3, C5ORF51, C7ORF25, Cacna1d, Camk2g, Cbfa2t2, Cbr4, Ccdc68, Ccl24, Cct2, Cd1d1, Cd200r1l, Cd47, Cdc27, Cenpk, Chat, Chd4, Chga, Chgb, Cib4,
Clip2, Clptm1l, Cox19, Cpe, Cryz, Ctbp1, Ctps2, Ctsf, Ctsz, Dbr1, Dcaf1, Ddx5, Deaf1, Dis3l2, Dlg1, Dlx3, Dnaaf11, Dnaaf4, Dner, Dph2, Dtnb, Dtx3, Dusp3, Dusp9, E2f1,
Ednrb, Eef1a1, Efcab6, Eif2ak2, Eif2b1, Eif3g, Eif4a1, Emx1, Ero1a, F8, Fbxl5, Fbxo22, Gabbr1, Gabrg2, Galnt6, Gdi1, Get3, Gjb2, Gjd3, Glipr1l2, Glt6d1, Gnas, Gnb2, Gpr162, Gtf2i,
H2az2, Hmg20a, HMP19, Hp, Hr, Hspa4, Hspa5, Hspb7, Idh3a, Igfals, Igfbpl1, Il17b, Il17f, Il20, Il23a, Ina, Insrr, Ints1, Itfg1, Kif11, Klhl7, Krt18, Lancl1, Laptm5, Las1l,
Leprotl1, Lrrc43, Madd, Malt1, Mansc1, Map3k12, Map3k15, Mdga1, Mdh1, Med12l, Med30, Mei1, Metap2, Mlf2, Mlx, Mmp20, Mpi, Mpv17l2, Mri1, Mrpl2, mt-Nd3, Psap, Mtfr1, Myl6, N4bp2l2,
Nap1l5, Napb, Nars1, Ncam2, Ncaph, Ncdn, Nck1, Ndfip1, Ndufb11, Ndufs3, Nktr, Ntan1, Nup50, Nup88, Olfm1, Olfml3, Optc, Osbp2, Pabir1, Paf1, Pafah1b1, Pcgf2, Pcid2, Pcp4, Pdha1,
Pdxp, Pdzd11, Pef1, Peg3, Per2, Pgm2l1, Pgpep1, Phc1, Pirb, Pkig, Plau, Plek, Plekha4, Pmvk, Pnp, Polr2d, Pop1, Pou3f2, Ppp3cb, Ppp6r2, Ppp6r3, Ppt2, Prkg1, Prpf8, Prr11,
Prrc2a, Psmd4, Rab11b, Rab17, Rab3a, Rad21, Ranbp9, Rangap1, Rars1, Rassf10, Rbm15b, Rcn2, Reep5, Rela, Rnf5, Rnf8, Rpl10, Rpl6, Rpl7, Rplp0, Rpn1, Rps25, RPS4Y1, S100a8, Samsn1,
Scarb1, Scg5, Sec61a1, Sema3f, Serpinb8, Sfrp5, Shisa7, Slc17a9, Slc19a3, Slc24a3, Slc25a27, Slc39a4, Slc39a7, Slc52a2, Slc7a4, Smarca2, Snap25, Snapc3, Snapc4, Sntb2, Snx13, Sos1, Srfbp1, Srgap3, Srpx2,
Sst, Stat6, Stk25, Synj1, Syt1, Syt6, Tafa2, Tbc1d20, Tcap, Tcea1, Tead2, Tfcp2, Tifab, Tm2d3, Tmc8, Tmcc1, Tmed10, Tmem132a, Tmem59l, Tob1, Trim3, Trim6, Trpa1, Ttc13, Ttc3,
Ttc4, Ttyh1, Tubb2b, Txndc12, Txndc9, Ubl3, Ucn, Unc80, Upk1a, Usf1, Vps37b, Wdr41, Wfs1, Whamm, Ywhae, Zdhhc24, Zfp207, Zfp239, Zfp523, Zfyve27, Zmiz2, Zmym6, ZNF606, ZNF91, Zranb1
